negative regulation of cytotoxic T cell degranulation
Bos taurus, Gene Ontology annotations

Any process that stops, prevents, or reduces the rate of cytotoxic T cell degranulation.

Identifier: GO:0043318
Synonyms: down regulation of cytotoxic T cell degranulation; down-regulation of cytotoxic T cell degranulation; downregulation of cytotoxic T cell degranulation; negative regulation of cytotoxic T cell granule exocytosis; negative regulation of cytotoxic T lymphocyte degranulation; negative regulation of cytotoxic T lymphocyte granule exocytosis
Parent terms: is a negative regulation of T cell mediated cytotoxicity; is a negative regulation of leukocyte degranulation; is a regulation of cytotoxic T cell degranulation
Regulates: negatively regulates cytotoxic T cell degranulation
Aspect: biological process
Evidence codes: IEA electronic annotation

Genes annotated directly (1):
- NCKAP1L (NCK associated protein 1 like): involved in, IEA
